Organism: Homo sapiens
Source: Harmonizome dataset Allen Brain Atlas Prenatal Human Brain Tissue Gene Expression Profiles
Set type: tissue
Association: gene-tissue associations by differential expression of gene across tissues
Measurement: gene expression by microarray

High expression (957):
AGXT2, ITIH3, GSTO1, CALML3, TSSK2, ASCL4, ZAP70, ERRFI1, RHBDL3, KLK1, FUT8, ATP12A, YBX2, YAF2, INHBA, LINC00467, MATN3, NEXN, ATP1B3, CBLN4, LOC100128174, RAB6D, SPINK2, BIK, CCNYL1,
DEFA5, LMO1, CTXN3, ZNF423, CYP24A1, CHRNA6, LYPD6B, DERL1, LYPD6, STRA13, ADAMTSL2, LOC729732, CYP2C18, AKAP12, ZHX1, PTH2, SOCS1, LINC00937, COL2A1, CRHR1, CDH20, TRHDE, XKR6, LINC00626, EML5,
SORCS3, NTAQ1, LEF1, DCBLD1, SOX13, PVALB, REXO2, CBLN1, ITGB1BP2, SPRYD7, NAP1L3, ITGA8, ADAM2, PAXX, MRPL48, NPR1, MEF2A, ADAMTS18, FOXP2, RIMS3, GFRA2, ASPSCR1, CFAP58, CHMP1A, CDKN1A,
CADM2, PCTP, IL22RA2, TLL1, CDR2, TMEM100, PDE5A, CNN1, PARP8, CADPS, CYP27C1, SLC35B1, TMEM229B, PRKAG2, COL6A5, NWD2, B3GNT7, WNT2, OLFM2, SERPINI1, PPIP5K2, PCP2, FZD5, UROS, RAB6C,
TANC1, CCDC186, MINAR1, PTP4A3, GABBR1, ARMC9, CHRM5, MYO3B, TESMIN, NET1, MFSD11, GUCY1A1, NKD2, LRRN1, TPH2, ANKRD18A, MYEF2, CCNB3, UTS2, OR6C2, GUK1, SRRD, CCNA1, SLC24A3, SH2D5,
LURAP1L, HMGXB3, BAMBI, RALA, VSNL1, EMB, B3GLCT, AHRR, TNFSF4, DDHD1, ENTPD2, C3orf52, JAZF1, SYNE4, CNTNAP3, CTNNA2, CEP170B, AR, TSPAN17, SSR3, GRB10, C20orf204, MPPE1, LOC643201, LOC100129781,
ATP6V0B, ARL6IP1, SLC9D1, POLR1G, RAB5IF, CYTOR, HS3ST3B1, TSLIG3A, ARHGDIG, CIT, KCTD8, ZPBP, CHRNA7, SCAI, CCKBR, CACNA2D3, TLE1, HSPH1, KCNK3, MC4R, PUSL1, AP3S1, MMD, KCNMA1, HCRT,
DNAJC21, PDXK, NDUFAF8, SDR16C5, TUSC2, FGF10, GRXCR1, HACD1, PALM2AKAP2, ADAM19, PLCB4, ETV1, MUC3B, NR2F1-AS1, CPEB3, MTMR9, CDH13, MAGI1, FZD9, GPR26, CDKN1C, ANXA3, SERPINB3, PLEKHB2, STAR,
ADRA1B, GLS, RAB15, SMARCD3, KIF5C, PRRG4, NABP2, MGC12916, TMEM215, CEBPB, PIGP, KCTD16, RORC, YJEFN3, ATP11C, GUCA1B, ZFHX2, FREM3, PTGER2, TMC7, PMEPA1, ATL1, ASB15, HEBP1, SLC67A1,
ESRP1, DMBX1, RFPL3, CCIN, SNTG1, TRPM6, STX11, TCF7, LOC400684, HLF, NME2, SLC35G2, OTX2, COL17A1, ERICH2, ZBTB40, GLDN, ANO10, SUSD4, DCAF17, FAM133A, SLC2A13, AMPD3, SH3KBP1, EIF3J,
SLC1A4, CRTAC1, DSEL, C8orf76, HTR1E, SLC12A8, RAB6A, DHX58, BMPR2, SPINK6, SLC19A3, EDIL3, CD8B, ATN1, STXBP5, ATP23, RTN2, NAPG, CBLN2, CAPZA3, SLC25A32, GABARAPL1, RASSF7, ENPP2, MCF2,
CASK, AADAC, C1QTNF9, PANK3, SYT9, ME3, RASSF5, DCHS2, RAD51AP2, SAMD5, MIR4435-2HG, EPHX1, ASCL2, RNF7, SERPINB4, TMCO2, USB1, SP6, FAM234B, GALNT14, ADARB1, DOK1, ZDHHC14, EPHA8, KIF26B,
SEMA6A, BDNF, GYPE, KLC2, BMAL2, PGP, TTC9, LOC150519, GNAL, PRKAA2, LRRTM4, INPP5A, HABP4, MKKS, SGIP1, PKIA, TSPAN15, COLEC11, ACOX3, TENT4B, FTH1P14, SLC7A8, CHRFAM7A, PCDH9, HS3ST5,
INGX, LOC729722, SETDB2, NME2P1, RGPD4-DT, ABTB3, ENTPD3, RBM46, KCMF1, RPS19BP1, NBDY, GFPT2, NAMPT, LINGO2, SLC25A33, PLAU, NCALD, ANO2, CALCA, CCNI, QPCT, FLVCR1-DT, OPTN, CHGB, SH3RF1,
CSDC2, PCDH11Y, TES, GRM8, MAL2, PGAM4, SLC25A10, TINCR, LOC729739, NSUN5P2, TCERG1L, HRH3, YWHAZ, DRP2, CPNE7, FZR1, NOTUM, S100A10, PXK, GALNT13, RARB, ELOVL6, PDLIM4, TP53I3, PPP3R1,
ZNF521, KIF3A, C1QTNF9B, C1orf122, TRPM4, ARHGEF16, MROH5, REG1A, ELAVL2, HCFC1R1, PDZRN4, ZSCAN4, IP6K3, MAP1LC3BP1, FIGNL2, SRCIN1, PKD2L1, CD99L2, MAP1B, SLCO1B1, SP5, KLK10, TCF7L2, PIP5K1C, HPGD,
RGS7BP, PRCD, WDR41, PPP1R13B, UBTD1, CMSS1, PTGIS, KCNK10, SRPK2, GLT1D1, C8G, TMEM158, NEFH, INAFM1, GLRA3, HHIP, NACC1, SORCS2, ADGRL1, CARD18, D2HGDH, SMIM24, TMEM14A, NQO1, TDRD12,
PRR4, KCNJ5, PKIB, CCM2L, DAPL1, SV2C, TMEM121B, FAM95C, KAZALD1, YWHAB, SIPA1L3, LDHD, FAT3, TLR5, PIP4K2C, TADA3, CTXN2, OGFRL1, LIN7A, NBL1, GAP43, MTHFS, KCNIP4, ESYT3, PRSS12,
GRIK1, UBLCP1, PKD1P1, HECW1, SERPINB8, ZFHX4-AS1, RHOXF2, GZMA, SULF1, UNC13A, LHX9, BEX2, RDH16, SATL1, RAI1, PRDX5, SMAP1, GABARAPL3, C17orf75, COPRS, LINC00938, CARD19, GSG1L, WDR83, FTHL17,
RHEBL1, ASB12, KCTD17, LINC00623, ARID5B, ANKS1A, FDX2, FRS3, CFAP144P1, RNF220, APOOL, UNC80, NTM, C19orf12, PRXL2C, FAM182B, AFAP1L2, ARHGAP24, TCN2, TRAF1, SOX14, PF4V1, INPP4B, SLC12A2, USP6,
LRRIQ3, IGSF21, SLITRK4, FNDC4, RTP1, PKP3, MEP1A, DYNLT3, CFHR4, ASIC2, LRRK2, CCNE1, BRMS1L, APLP2, PSMD12, ACTRT3, C5orf52, CHRNA4, GPC5, SPRYD4, SPIN2A, LOC642852, VCX, PITPNA, SLC17A5,
LOC100128239, ETNK2, ATP5PD, TAAR6, GNG3, CORO6, CREG2, MDS2, CLEC11A, SMIM19, ABCC8, SPANXD, SLC12A1, CLCN5, KCND2, ADAP1, HHIP-AS1, CDC42BPA, VCX2, RGS19, PRKRA, CREBL2, RNF19B, TMEM51, NTNG1,
KRT86, SPANXA1, TULP4, SEC11C, GAS8-AS1, TMEM26, SYNE3, GRB14, STARD4, COL25A1, OR2L13, SDS, CAMK2N2, ENTPD4, SEC62, BSPRY, FMR1NB, PRICKLE1, CLCNKB, COX6B2, SCN2A, GALNT9, QTGAL, WNT10B, SH3GLB1,
FGG, ELOVL4, DEF8, RGS16, NTF3, TPST1, RSU1, DHRS4-AS1, PSMC1, ADRA2B, SAMD12, FGF13, CNTNAP4, VEGFB, ALDH1A1, ESPN, CNTN6, DZIP3, TET2, LAMTOR4, KHDC1, PEBP1, RGS8, IGFBP6, EEF2KMT,
ZCCHC2, RRN3P2, SMKR1, CNTNAP3P2, CLDN22, PIP5KL1, STRIP2, CLRN1, DAGLA, MTMR2, OVCH2, KCNH4, MXRA7, TNP2, KRT19, ZBTB4, MANEA, SLC7A7, B4GALT6, DHRS11, TPMT, STPG1, OAZ1, KITLG, RIMBP2,
INPP5F, CD47, GATA3, MGST3, CYP1A1, DCLK1, TOR1A, LOC401176, LRFN5, MRGPRX1, PCOLCE2, RGS17, ALKBH6, MSMP, DKK3, AARD, IRX3, ZMAT4, NANOS3, MVK, FOXP1, CDH7, TMEM266, POLD4, BAK1,
SRSF12, CNTNAP1, EPHA4, NEURL3, TSTD3P, STYK1, SLC4A9, VKORC1L1, GJD4, UNC5B-AS1, LRAT, MCRIP2, PRR23A, LOC100288798, BICDL2, ASL, PROK2, WNT3, EXOC3-AS1, TSC22D2, SLC5A2, HS6ST1, CELF2, EPHA1, CDC42,
SEZ6L, CDH8, ASTN2, ABCB10, SELENOW, ENO2, NICN1, ZMYND11, DOK4, SNAP91, C1orf53, FLYWCH2, DBNDD1, SPATA13, MYOT, SNN, COG6, NQO2, MREG, IHH, CARD10, TBC1D8, IRAG1-AS1, SPMIP5, CKMT1A,
CDK16, KCNH6, PGAM1P5, NDUFB1, EID1, PKM, SMYD2, GPRASP3, CCNJ, PTS, HACD3, RAB3C, POLR2F, TMEM232, HYAL3, RDH12, NUDT10, RSPO4, INPP4A, COA8, FBXL4, REG1B, DPPA3P2, SPMIP4, ATP2B1,
RSPO1, CDX1, KIAA1549L, PIANP, RWDD2B, SLC2A11, VDR, AKIP1, PPBPP2, SPIN2B, LYRM2, ZNF696, MYO5A, KLF5, C11orf52, MARCHF2, NMRK1, C2orf92, OR14I1, FAM185A, NELL1, ST20-AS1, TGM3, ZNF471, IL12A,
ICMT-DT, ANKRD12, UBE2A, TNFRSF19, SLC5A7, VPS13A, TESC, PCDHAC2, NTAN1, PRELID2, CYSRT1, GLRX3, TENT5A, SLC14A2, NOCT, PHACTR2, ANKRD30BL, NEFL, ARFRP1, CABLES2, DR1, STK40, NUFIP2, PRDX6, PPP2CB,
NEK7, CHRM2, PER3, METTL5, MED12L, BICC1, ECPAS, GAL3ST1, NR3C1, CISD2, PPP2R5B, ROBO3, PNOC, CYRIB, IGIP, TRAPPC9, PBLD, CDR2L, TAMM41, SH2D3A, CYB561, HINT1, ECHS1, GGNBP2, RPP40,
USP32, SYT1, SELENOI, PRKCD, ZFHX4, DRD2, SHOX2, ZFYVE21, CD83, MICAL3, UGCG, TRAPPC2L, CCDC124, TNKS, SPATA20, TBC1D19, LOC643797, LOC100130100, MAP1LC3B, EIF3J-DT, HRAS, C10orf55, UBE2E3, FADS3, DKK2,
FNDC5, LINC00339, COX17, CKMT1B, DENND1B, SLC17A6, TBC1D16, CLC, RIMS1, DDHD2, ADAMTS19, PFDN6, KCNK4, KCNJ11, PRSS50, KLK13, CDC42EP2, ESRRG, ZNF774, MRPS15, PCDHA8, GRP, CTNNB1, SOD1, LOC441052,
AAGAB, ST8SIA6, PF4, SLC25A14, TMEM52, CYSTM1, RORA, MACIR, MAP1LC3A, PTBP3, GPR149, DNAJA4, SLC29A1, RAB3B, RAB2A, YWHAQ, OAZ3, PLA2G12A, PDGFRL, ZNF771, HAS2, LOC284648, CCDC92, SUSD2, ZHX2,
DUSP6, GALNTL5, PPFIBP1, JAK1, RSRC1, ATP5MK, MEAF6, CERT1, KCNQ3, PPIL1, ZFHX3, YKT6, GXYLT2, MRPL34, DAW1, ASB13, PEDS1, PIGZ, MPP4, CPNE9, TBC1D24, CASP9, JAK3, CLRN3, CMC2,
MROH8, PRPF4, ICMT, TERF1, SAMD11, NUDT18, UBE2E2, FAM86JP, UGP2, PFKFB2, OSTF1, GHSR, CTHRC1, GALNT17, XKR9, TMEM163, EBF1, ZNF658, MAPK4, CASD1, TMEM126A, TYR, PODNL1, ANKEF1, ME1,
TMOD4, BMP8A, HDDC2, DRD1, TNNI3, TRIML2, SASH1, CCNY, TUSC1, KICS2, UTP14C, EHD4, PALM3, TMEM120A, TSPEAR-AS2, PCNX3, HBEGF, LINGO4, GIPC2, TTC7B, KRT81, NXNL1, FUT9, RAP1GDS1, FAM86B3P,
LINC02716, CNTN1, MAGEE1, LDLRAD4, DNAJC25, TIMP4, CDK8

Low expression (629):
ANKRD37, INTS10, C1QTNF2, RPL3, RPL3P2, BTN3A1, RPL13A, MOXD1, WNT5B, CABP7, NACA2, NACA4P, SNX25, C9orf85, GHRL, RPL13AP5, RPL6, MCUB, SSBP2, RPL7A, SEPSECS, LOC390282, IRS1, IFI16, COPZ1,
RPL5, UIMC1, CNR1, SLIT2, PAGR1, S100P, MOB3B, NBR1, TNIP1, HNRNPF, RACK1, RPS3, RPL13AP6, GRSF1, RPL10A, ZFAS1, PLPP5, EPB41L4A-AS1, RPS4Y1, LINC00917, CIMAP1C, SPHK1, METTL17, TRMT10B, THSD7A,
EFNB1, EIF3F, CNPY2, UFSP2, TPT1P4, SSBP3, MNX1-AS1, SHMT2, ERGIC3, RPL37A, C14orf93, RPA2, RPL13AP3, EEF1A1P12, SLC35F2, RPL18, IGFBP2, TMEM200C, GADD45B, ADRA2C, ASPRV1, LOC440311, RPL30, LMAN2L, RPL13,
SAT2, RPS14, NOP53, IDNK, EIF3L, IGF2BP2, EIF3LP3, RPS20, LOC401242, BAIAP2, AFG2B, B9D2, SSTR2, RPL11, THSD7B, PHB2, HLA-F-AS1, MYO5BP2, KRT7, NTN4, SCGN, CCDC157, GAS5, UAP1L1, NAT16,
MPPED2, HNRNPA1, RPS19, RPL19, CBFB, RPS11, RPS27, RPL10P1, CXCR4, KRT71, BTG3, FAM228A, PUS3, ZNF185, CZIB, MAMLD1, RPL10L, ODAD4, PEX6, LYPD4, FAM227B, RPL18AP3, GTSF1, RPL22, PCBP1-AS1,
COX7B2, KCNS3, UBXN1, CCDC163, TPT1P9, C12orf57, DEPDC7, SOX4, CHST11, RPL23, MAN2B1, PHC2, FBL, AGPAT4-IT1, CT47A3, POLA1, HNRNPA1P33, TIPIN, PRKG2, CXCL12, TMEM223, GLA, BROX, AGAP2-AS1, MVB12A,
THYN1, PDGFC, GLB1, RPS10, CRTC3, ABT1, PROM1, ZC3H10, EEF1G, NPY, RPL17P50, RPL14, RPS8, XCL2, TMEM80, ZNF395, HPS5, EPC1, CHTF18, AIP, HNRNPA1P12, CHN2, ZNF410, BTF3, MPPED1,
CCDC167, SLC16A2, H3C13, SNRNP48, RPS3A, RPS24, SNHG1, TEX13B, PCMTD2, CCR5, GRIA3, GPRC5B, NOA1, LOC100132356, TXNIP, LOC100287430, SNRPD2P1, NUMA1, APOH, SYNDIG1, H3-3A, DUSP9, C9orf152, TMEM218, MRPS16,
LRRC37A16P, COMMD3, NEUROD2, SNRNP35, RFX3, IFT46, H3C2, RPL4, SWSAP1, NR4A2, PCNX4, RPL29, LOXL1, EEF1DP3, NFYA, SST, C8orf88, ERVW-1, KIAA0586, EPHX4, LOC728533, UBA52, KIF27, IL26, HMGXB4,
TAMALIN, DLX6, CLIC6, RPL23A, CRB1, JRK, TMEM196, DELEC1, AIM2, ANTXR2, MYH6, KRT8, TBC1D2, RPS10P7, KIAA1328, STON1, NASP, FAM107B, POLR2G, RNF122, HNRNPA1P60, NUMB, NUDT9P1, H3P6, BTF3P11,
MAP7, MCM7, ANTXR1, CHST9, PRM3, EIF3K, SLC47A2, PLEKHO1, MTMR1, LOC646903, TLE2, NKX3-1, TCF4, TLE3, CAT, EEF1D, CENPH, GJA3, DPH5, RPL21, CCDC28A, LRRC18, ACP1, HNRNPH3, EFHB,
BCL6, LINC00260, SH3GL1, CELSR2, PIN4, MAFB, TEKT2, SNHG12, RNF148, CSRP2, NPR3, TXNDC15, RAF1, PCAT4, POLR2H, PLEKHA8, CKB, XPO7, DPYD, CTDSP2, POLR3GL, NFKBID, SNHG5, KCNG1, H3C15,
ART5, AVIL, EZH2, RPS4Y2, NVL, NPM1, BOLA1, NUP107, LINC01116, PET100, HIRIP3, LMO3, ZNF426, TMEM71, RBM38, RPL23AP32, LIM2, CSRP1, EDRF1, UBALD2, PTCD3, CFAP44, NAB1, C2orf68, CHST15,
BHLHE22, POPDC3, BEST1, BCL2L14, CDK4, LOC100289026, ANP32A, CHMP1B, HLA-F, NAT10, NONO, NPY5R, RPL24, SDHD, KYAT1, RPL21P44, DOCK2, PTPRK, KIRREL2, HNRNPA1P35, RPL31, CRTC2, SLIRP-OT1, WFDC21P, RPS23,
APEX1, B3GNT5, WASHC5, STAT1, LRRC37BP1, TOMM20P4, ELL2, BAIAP2-DT, SCN5A, TTC28, DCAF16, DUSP1, DCAF7, UFC1, RPS12, PNRC1, GUSBP2, PRSS22, SNRPB2, KRIT1, PIK3AP1, MCM5, RPL32, TRIP10, SSR4,
NACA, SMU1, MTMR9LP, ERBB4, SRGAP1, SNHG32, MDGA1, TRPC4, RPL28, BST1, POM121L9P, TXN2, OR1L3, SNORD81, GLCCI1, ACVR1C, SIPA1L1, FLJ44635, IER5, GUSBP3, TRADD, BCOR, CCDC142, KIF7, SORBS2,
CCDC121, TOR3A, TPT1P8, RNF180, HMGN1, SPATA9, SNHG29, RPL31P11, FRA10AC1, PATL2, SNX12, CLK2P1, CHRNA9, POMK, RPS27A, LEFTY2, CYP2F1, HPCA, GDAP2, ANAPC11, PLPPR1, PLD1, USP2, XKR8, SCARNA17,
TRAPPC6A, OLAH, UXT, CRYL1, CNTRL, TEX14, MYO5B, RNF114, RPL35A, WDR5B, ARL4D, ISCU, MLKL, KLF3-AS1, HAPLN4, IMPDH2, CD86, CLNS1A, SCGB1D4, RAI14, EPHA5, CCDC170, RHOBTB3, TMEM132D, CDH23,
GPD1, SLC39A1, ABCB7, MSR1, MRPL16, USP36, RPS5, RPL36AL, EIF4B, TRIM15, RAB25, SEMA3B, RCOR1, DUSP29, PFDN5, PIH1D1, ELP2, MAP3K5, TM4SF4, MGC70870, CASP2, H3C3, GABPB1-AS1, SLC5A4, TMEM59,
RPS28, SF3B6, CFI, MYH9, MXD4, NPM1P39, PAIP2B, E2F5, GRAMD4, VAPB, HACL1, WDR62, BCL11B, STX5, KCNJ4, RFC3, RPS15, ZMIZ1, USE1, EIF3E, HNRNPR, MRPL53, C11orf96, RBP7, SVBP,
HTR3A, ARGLU1, AMMECR1, CELSR1, CTBP2P4, RPL29P2, EFNB2, KLHL25, CDKAL1, CPVL, PAXIP1, CHRNA5, NKX2-1, PRKD1, LOC649330, TSPAN5, KLC1, EPS8L3, ARL17A, GPR20, CIRBP, DMBT1, MIDEAS, KRABD4, ACACB,
PLA2G4A, GPRC5C, ACADL, RBL2, ZNF562, IST1, HYAL2, ATP1B1, ALX1, TRIM65, PTMA, LOC100128108, H2AC25, ZNF107, SLC25A2, TG, TRPC3, CCT6A2P, HINFP, HADHA, BCCIP, ZNF557, RBMX, EFS, SLU7,
BCL2L11, NUP35, TSTD2, CTBP2, NOSIP, LOC100129138, NANOGP1, BEND5, NKAIN3, CRLF3, FGFR1, FOXG1, ILF3, OMP, LRRFIP1, CENPI, MORN3, ABL1, COL28A1, MS4A8, GNPDA2, RHBDD1, POLR1C, RPL13AP20, MBTPS1,
SAP18, TCF23, NUP88, WRN, B3GALT1, ZNF766, H3C12, FEZF1, TRANK1, NUDT1, AXIN2, SNRPD2, RAB20, VASH2, LPAR3, SOX15, MINDY4, MED17, CNNM1, PIP5K1B, ZNF536, EIF3M, PACRGL, ATP2B4, IZUMO1,
UPF3B, KRT8P45, ETHE1, MYCNOS, NFIB, KATNA1, H2AC15, FGF22, RPL34, KLF16, PCDHB2, IL34, SUPT6H, ZSWIM8, LINC00442, MKLN1, OR8S1, HDAC1, PDE9A, NEUROD6, VIM, PTGFR, HDAC4, MUC20, KBTBD4,
LCN9, GFM2, FAP, SMDT1

Gene set: centromedian nucleus of thalamus
In the anatomy of the brain, the centromedian nucleus, also known as the centrum medianum, (CM or Cm-Pf) is a part of the intralaminar nucleus (ILN) of the thalamus. There are two centromedian nuclei arranged bilaterally. It contains about 2000 neurons per cubic millimetre and has a volume of about 310 cubic millimetres with 664,000 neurons in total. [WP,unvetted]. (Uber Anatomy Ontology, UBERON_0002972)
